Gene list: PDZRN4
Species: Homo sapiens
Database: Harmonizome dataset Pathway Commons Protein-Protein Interactions
Description: PDZ domain containing ring finger 4.  (NCBI Entrez Gene Database, 29951)
Link: http://www.ncbi.nlm.nih.gov/gene/29951
Set type: interacting protein
Association: protein-protein associations from low-throughput or high-throughput protein-protein interaction data
Measurement: association by data aggregation

Genes (129):
KRT6A, NLRC4, CRB1, PF4V1, TSC22D1, CDCP1, SLC1A5, ITIH1, FGA, PALB2, ITGB5, QTRT2, AHSG, APOA1, AP4E1, TTPAL, AP1M1, LNX1, SCN5A, BBC3, KRT5, DERL1, TTR, RYR2, IGDCC4,
GRAP2, IGHG1, DCD, JARID2, NCOA3, ITGA2, HBA2, PRSS3, CHKB, RANBP2, APOC2, SLA2, ZNF292, DDB1, DCC, LAT, KRT1, LNX2, MIA2, KRT14, F7, CFH, CACNA1I, PCDH1, KRT16,
TTN, PEG3, PCED1B, MYLK3, SPAST, TIAM1, SETX, PPBP, PRSS1, CROT, ADRA1B, DMD, SGO2, CLCA2, CABLES1, OR8D2, KRT13, FN1, EXOC6, CEP44, GFAP, GJC2, SCAF1, SPATA31A7, GARIN5B,
KRT6B, DICER1, NPHS1, ZNF232, IGKC, SLC9A8, CDC45, PDE4B, APOA4, PHC3, GSN, THRAP3, ALB, HP, CFD, SLC25A13, GABBR1, TLN2, SORBS3, ST13, KRT9, APOA2, APOC3, KCNMA1, CNOT1,
APOC1, OR2T6, OR3A2, DGKG, SH3BP5, RANBP3, APOE, TRAPPC11, KLK3, GCN1, CST3, CAMTA1, PLAG1, RLF, ATM, SACS, F2, MYL4, PLA2G4F, OBSL1, LDB3, AGA, RESF1, CFB, AMPD3,
KIAA0232, KRT10, HPX, SERPING1
